ZNF382 (zinc finger protein 382)
Homo sapiens, ChEA3 tissue library, circulatory

Content: genes co-expressed with the factor in samples of this tissue

Co-expressed genes (300):
MCF2L2, ZNF891, KIF6, SAG, ZNF383, FAM227A, FRRS1L, CTCFL, NPFFR1, RP11-307A17.2, SLC14A2, NANOG, KLHL33, KIR3DX1, FAM221A, C5AR2, ZNF493, CATSPER2, CHRNA7, ZNF273, GREB1, ZNF566, LRRC74B, ARIH1, PRDM7,
WDR31, CTC-281F24.3, TRMT9B, ZNF611, MDM4, ZNF665, GPLD1, ADCY2, HLA-DQA1, KCNA7, TOGARAM2, SLC27A5, PIAS2, SUZ12P1, ADGRF1, ZNF556, ASB3, PTBP2, FZD3, SLC4A5, RP11-111M22.2, PGBD4, TMEM236, ZNF674, PCBD2,
OPRD1, CYP4F8, CA5B, ZNF660, SRGAP3, AP4S1, TCF23, SPIB, HCAR1, SPN, SFXN2, SLC24A4, TRIM73, CROCCP3, ZKSCAN3, DMAC2L, TNRC6B, ZNF844, ZNF527, SEC14L5, ZNF546, MRPL42, ATP1B2, WFDC1, PDE6A,
ZNF713, TYW5, THAP5, SLC35E3, ASPA, METTL21A, GPR83, ZNF568, FBXO27, GABPB2, EFCAB6, ZNF774, MGAT4C, NAPG, TMEM116, ZNF37BP, HYKK, SEC14L6, FOXL2NB, MRPS17P1, CA5A, ZNF793, SCAND2P, MMS22L, UGT1A1,
CSMD3, ZNF431, SACK1F, GLB1L3, ZBTB20, RGR, TCEANC2, C3orf62, CTD-2026D20.3, ZNF345, RPS6KA5, SLC30A2, GTF2IRD2, C15orf40, FBXL20, CCDC30, CFAP97D1, RC3H1, AC156455.2, C2orf81, ZNF506, CTD-2311M21.2, PLXDC1, ATXN3, RGMA,
ZNF8, SH2D3A, RSKR, ZNF529, SAR1B, INO80D, ZNF101, FBXO48, PAPOLG, ALG11, HINFP, MYCBPAP, ZNF667, PLEKHA5, PATL2, MAP3K13, IYD, LCLAT1, RP11-455G16.1, WHAMMP3, KCNV1, CDC20B, TCEANC, LILRA2, KCNJ5,
DISP2, CDKL5, TMEM266, MEIOC, GIPR, C4orf36, DPY19L1P1, CYB5R5, SLC30A4, LYRM7, INPP5B, CYP3A5, ZBTB25, SCIN, RP11-386I23.1, SEPTIN14, ANKS4B, EML6, ZNF969P, TMEM161B, ZNF347, TMEM67, MLANA, GPR155, AP003068.18,
ACSBG1, THAP6, GPR85, ETNK1, ZNF440, RP11-33B1.1, AC010287.1, HYCC2, DNAL1, TTC39B, ZBP1, ZNF208, KRABD5, LRRC57, AMY2B, DLEU1, ANXA13, TMC4, ALG10B, ARL17B, SDK2, RHD, EXOSC6, SLC71A3P, SLC35A3,
ZNF555, CNOT2, TMEM213, RPP14, GRAMD4P3, ZNF385D, RP11-1016B18.1, ZDHHC15, TSPAN10, ZNF765, ZNF788P, ZNF224, ZNF826P, UNC13C, REPS2, ZNF562, SLC25A16, TRAPPC2, ZFP82, KLRD1, AGO3, NUGGC, MTO1, BRAF, PCDHA4,
ZNF200, GVQW1, BDH1, CTD-2554C21.2, ZNF7, ZNF141, GYG2P1, PLA2G2D, NIBAN3, HACE1, CFAP92, GDAP2, RP11-586D19.1, SYCP3, RNASEH2B, CARF, C4BPB, SMYD4, L3MBTL4, BBIP1, PCDHB13, FBXO24, ZNF540, MUC20, GADL1,
RP11-226E21.4, CCDC38, TFAP4, RP5-1000K24.2, PCDHGA8, LCN15, RO60, TRMT10B, YWHAQP5, ACSM2B, CNTNAP2, ZNF587, RREB1, CD38, AKAP5, ZNF675, C16orf54, WNT2B, PDE1B, PAAF1, SPRYD4, ZNF91, HELB, PTCHD1, FOXN2,
SSBP2, ZNF519, RP11-10O17.1, EMSY, ZNF835, FCAR, NT5DC3, GTF2IP7, CAPS, NCOA1, ZNF780A, TRIM38, PROM2, ST8SIA5, RP11-169L17.3, ZNF829, STXBP4, TAS2R30, OPRM1, NAPB, CCDC7, C3orf70, IL15, C12orf76, CATSPERG
